Cranial Asymmetry
Homo sapiens, Harmonizome dataset DisGeNET Gene-Phenotype Associations

Asymmetry of the bones of the skull. (Human Phenotype Ontology, HP_0000267)

Link: https://www.disgenet.org/browser/0/1/0/C1860245
Set type: phenotype
Association: gene-phenotype associations curated from genetic association studies
Measurement: genetic association by data aggregation from genome-wide association and other genetic association studies

Genes (10):
- COL1A1 (collagen type I alpha 1 chain)
- FGFR2 (fibroblast growth factor receptor 2)
- HRAS (HRas proto-oncogene, GTPase)
- KRAS (KRas proto-oncogene, GTPase)
- NRAS (NRAS proto-oncogene, GTPase)
- PEX19 (peroxisomal biogenesis factor 19)
- POLR3A (RNA polymerase III subunit A)
- RNF135 (ring finger protein 135)
- SOS1 (SOS Ras/Rac guanine nucleotide exchange factor 1)
- SPECC1L (sperm antigen with calponin homology and coiled-coil domains 1 like)
